ATAF1 (AT1G01720) (part 1 of 3)
Arabidopsis thaliana, AGRIS AtRegNet

DAP-seq targets, PMID 27203113 (7600):
UBQ11, CYP702A8, AT3G60910, ERF8, CYP78A8, CYP96A1, AT5G58900, U1A, AT1G48800, AT1G60240, AT5G48630, AT1G64100, CYP705A30, AT1G15415, MYB23, EMB2785, MUB1, AT1G72500, AT5G62620, AT2G16760, AT2G26690, AGT3, AT1G31790, AT5G58950, RHL41,
TOC120, AT3G45070, PDH-E1 ALPHA, EMB2016, SYP124, AT1G52560, AT5G55800, AT1G71695, PME31, AT3G17265, TSD2, AT1G30910, AT5G43830, DJ1B, AT4G00530, NRT2.6, AT1G16180, AT2G03360, AT4G03038, MYB80, AT2G40560, RECQ4A, LACS1, AT2G12475, AT4G24130,
QWRF4, RGF2, AT5G39473, AT3G29773, RPT2, AT1G48870, SUB, FAH1, AT2G40200, AT2G27940, AT4G27875, AT3G47100, AT2G42350, AT4G39753, HSFA6B, Tic20-II, AT1G04970, BARS1, AT2G27790, SRF8, AGB1, AT1G63060, AT4G08160, AT1G75280, AT5G25490,
MTK, PEN2, AT4G26950, MIR852, AT2G43240, AT5G42760, EMB1080, AT3G62725, OTP85, GIP1, AT2G29970, AT5G27830, ABCB1, GALS3, AT1G19720, AT1G27090, AT3G24465, AT4G21926, MYB108, PAS2, AT4G16460, PLP6, ZF2, HB28, PGSIP1,
AT1G02470, ATBETAFRUCT4, SIEL, AT5G17380, AT3G51750, AT2G32630, UGT85A2, AT4G20190, AT5G28050, AT2G18890, AO4, AT4G11175, SKS2, AT4G39670, AT3G45830, AT1G30290, AT2G05060, AT2G31050, AT4G20830, AT4G36770, FSD3, AT3G03680, CYP702A1, GDU3, AT2G21420,
AIG1, AT5G58800, AT3G61550, CID7, XLG1, emb1703, HMA4, KAI2, AT5G64150, AT5G11460, AT3G16280, AT4G35690, AT4G19730, APC11, CHR38, AT5G10290, STT3B, AT5G52050, AT3G60730, GRP9, AT3G07700, BGLU11, AT1G04090, CYP706A4, AT5G10660,
AT1G14550, AT4G29310, AGC1.5, PUR2, AT5G50120, AT3G50150, AT4G23030, HB23, MGT5, AT5G46660, UTR6, AT3G15357, AT2G01870, AT1G51210, AT2G19530, AT4G37420, AT1G43610, AT1G15490, SAMTL, AT1G04720, ASA2, AT3G21790, AT3G22421, AT4G05591, STY8,
CLV1, AT1G65875, PMAT1, HAB1, AT2G05390, AT5G37145, Hsp81.4, SOS3, ICL, AT1G23220, MYB45, AT2G12462, AT1G23340, AT2G25320, AT2G30925, PHV, AT1G47770, AT2G04495, UMAMIT21, MMP, AT3G08740, AT1G13880, PLL4, AT3G50160, AT5G02960,
AT3G63380, AT3G27770, HAT1, ACHT2, AT2G30120, MEE66, AME3, AT1G55440, AT2G29654, AT4G12150, AT2G34240, CRC, AT2G47780, AT2G03260, AT5G09711, AT4G22635, AT2G35920, APC1, OBP4, AT3G54000, UNE1, MES14, AT5G01280, RAB8, AT1G07470,
AT3G10815, AT5G42360, GH3.1, HAP8, XGD1, AT2G22520, FTIP1, UGT71B8, AT2G29860, AT5G65860, SCRL25, AT3G57460, CW7, AT1G32415, AT1G71015, AT3G05932, AT4G14103, WRKY11, AT4G17840, AT4G22800, AT1G49000, NAI2, AT4G33467, AT5G38895, AT5G03490,
AT2G43120, UGP1, AT1G57850, RD26, AT4G12735, GAMMA-H2AX, AT5G27900, ABCI20, AT1G02810, ATAF1, AT3G02010, AT4G19740, AT3G51440, AT1G12790, AT4G16220, RPT2b, PRP2, AT3G44100, LCR15, AT1G11700, AT1G69900, AT1G11040, AT1G52810, AT2G26750, AT1G60830,
AT1G70030, AT4G16920, AT3G47940, AT3G61870, AT2G20030, UMAMIT3, CEF, MLP-300B, AT3G06170, AT5G04980, AT3G56730, WRKY13, SDG4, TBL41, AT5G14720, RCI2A, AT2G05510, AT3G05858, BHLH100, AT5G55860, AT3G33545, AT1G54550, AT4G14370, UMAMIT34, SUS3,
AT1G58010, CYP707A2, AT3G20980, AT5G24318, AT5G14830, AT4G33960, AT2G16380, INDH, AT3G16560, AT3G47010, PEX11B, AT5G43410, AT5G18362, AT5G12150, SDH2-1, AT1G43910, AT5G10890, MIR156c, AT3G49150, AFH1, AT5G55620, CYP96A15, ERD7, CKX2, SUVH6,
AT3G06770, ABCF3, AT5G43910, WRKY20, AT1G26761, NAC099, AT1G23720, AT2G25185, PD1, AT3G29310, AT1G55100, AT1G72910, AT3G06778, FAF3, AT3G22104, AT4G09130, AT5G64160, AT5G01542, C/VIF1, MCA2, GATA2, SDT, AT2G32430, HB1, AT5G58980,
IVD, NADP-ME1, PGM3, AT1G13755, AT1G20925, AT5G37240, ATE1, AGL30, MTM1, PRMT11, AT4G36130, AT1G33102, AT5G43550, CSLB04, AT5G26810, AT5G46300, BPEp, BIR6, AT1G48325, AT1G76270, NAC073, AT2G29430, AT4G18905, MAKR3, AT5G53500,
PROPEP5, WIN2, TRP1, AT4G26010, HA9, IPT1, AT1G13230, PREP1, AT3G51120, AT1G79120, PR5, AT1G06790, AAS, AT4G09100, TUA1, SOT7, AT5G49690, AT4G03140, PAG1, CYP86A1, AGO3, AT5G04020, AT4G01150, AT5G31821, AGL23,
AT2G36680, PEN1, AT5G11475, AT3G05350, EMS1, AT4G22640, ABR1, AT5G05910, ROPGEF7, AT2G34700, PLE, AT1G20420, AT3G09160, AT2G26450, LCR56, GLR1.3, AT5G10960, AT1G26590, CYCB3;1, AT1G10180, STM, YSL1, ORG1, LAF3, MIR395d,
SAE2, AT5G11700, AT5G35180, AT4G12510, GolS3, PHO2, AT3G46050, NDB2, AT3G45810, LACS4, AT1G04210, CHX25, MVP1, PRXR1, AT2G03080, AT1G66880, AT5G13070, AT2G42970, AT5G09461, AT5G24040, AT1G61097, AT3G14920, EFS, AT4G40011, AT3G27030,
AT1G27030, SERPIN1, 4CL2, PUCHI, HB16, AT5G51110, AT3G14460, POR C, CAT1, AT1G73390, ZPR1, FOLB3, CAT3, AT2G25625, TAF8, AT1G73850, YLS2, AT4G30490, AT4G18810, AT5G23360, GAUT3, FH4, NAS2, AT4G13110, AT2G28755,
AT1G11060, AT1G10745, OLI2, AT3G44190, AT3G01190, AT1G37113, AT4G02320, JMJ18, AT5G19860, AT2G08986, AT3G51890, PAP1, ZKT, AT3G13940, AT1G23560, MFDX1, APO1, AT3G45400, MIOX2, AT1G35490, IQD24, AT1G12390, NF-YA8, AT4G26210, AT5G54920,
AT3G22968, AT3G60690, AT1G11740, AT1G50603, AT1G20180, AT3G03773, AT3G61185, AT4G35670, DND1, UBC20, AT1G28280, AT3G56140, AT1G51350, AT1G51560, AT1G75610, AT4G10000, AT2G26130, MEE48, AT2G38590, PLC9, HSF A4A, WDL1, AT5G60590, AT1G18871, AT2G38995,
AT4G01455, AT3G45490, AT3G13430, SNRK2.10, RABA4B, PAP3, ABCB7, AT1G55280, AT3G58020, AT3G16060, PDE345, AT2G18420, AT3G09000, RXF12, SULTR3;1, AT5G05130, AT2G48020, AT1G56040, LIG6, AT5G38010, DDL, AT1G72210, AT4G24920, AT3G09850, CHX2,
AT3G55410, AT1G78550, SAHH2, DJ1A, AT2G36090, NAC067, AT3G19010, BIM2, AT3G27250, AT1G49330, AT1G53420, AT3G16300, AT1G50590, AT4G22850, MEE26, BLH1, SUT4, EXPB5, AT5G66600, AT5G27990, AK-HSDH II, AT5G18650, emb1187, AT5G13560, AT5G44540,
PNT1, AT1G21670, CHX17, FAP2, AT1G61390, AT4G15260, CYP707A1, AT5G13140, AT1G76200, ROPGEF9, AT4G21620, APG9, AT2G24350, AT3G57700, AT5G50290, YSL2, AT4G20680, AT4G12423, AT1G68570, AT1G28190, AT5G26617, MNP, AT1G29840, AT3G25950, AT1G48405,
CESA4, RGA1, AT5G27902, DJ1F, PYL7, ASL5, NOGC1, AT3G54940, PDAT, EMB2820, AT3G63210, AT4G11950, AT5G63070, ESE3, AT2G14840, AT4G14743, NIP5;1, CYP709B1, AT2G40450, CBL7, AT1G64500, AT3G20360, CRF2, AT1G68350, AT2G18540,
AT5G08720, AT5G46010, AT5G66080, AT4G22980, AT3G54780, AT4G20080, AT5G08320, AT4G14250, RALFL20, TRH1, AT2G39960, KOB1, FRS11, AT5G14495, AT4G12950, AAE12, CYS2, AT1G67250, AT1G79990, AT2G15590, AT3G58980, AT5G19440, AT3G10290, AT3G52320, AT1G30180,
AT1G70880, AT5G26770, AT1G12570, ATCOAE, AT5G48420, AT5G67020, UMAMIT10, GMI1, AT1G43770, AT3G24460, AT4G19430, AT4G17960, AT4G11990, AT5G41310, AT4G19530, GA3OX1, TED4, AGL83, SVL4, AGP20, DMP1, AT3G10510, RLP49, ATGSTF13, AT4G03437,
AT4G18220, EMB2765, AT3G49307, AT5G35732, AT1G31080, ABI3, AT1G10740, AT5G46780, AT3G46350, AT4G16146, AT5G06590, AT2G19610, AT1G22600, AT5G49750, AT3G63006, EMB2768, AT1G15250, ZFP2, AT1G54600, AT2G32750, AT2G41450, AT5G32440, EMB2744, PPH, AT5G24600,
PLC8, AT1G77570, ACA2, TPS21, AT1G76290, AT5G65990, RGTB2, ROPGEF14, AT4G10190, AT4G32800, TRM25, CYCA3;2, PUT2, NYC1, SVL2, AT1G52540, PAH1, AT1G57860, SSP5, AT1G06420, TLP-3, PEX3-1, ABCC14, ATLIG4, PP2-B1,
EGY2, FKF1, AT5G54450, TPPI, ERCC1, AT3G44380, ERF3, AGT2, LBD11, RPT5A, CSLA03, AT1G07135, HSC70-1, HGO, AT5G60720, AT3G50880, CLE44, AT2G15760, AT4G13040, CHX14, AT3G47830, AT3G29385, AT2G20970, AT2G31420, AT2G36650,
AT5G25280, AT3G48195, AT3G04230, GSA2, AT3G62950, AT4G38370, RGP3, AT4G08867, PMAT2, VPS28-1, AT5G03620, AT3G61560, AT2G04070, AT1G44080, AT3G27700, AT2G24880, AT3G32387, cycp3;1, AT1G30680, AT2G19910, MYB3, AT5G35555, LIF2, LOJ, AT3G62350,
NHL1, RPS10B, AT1G66810, sks12, AT2G40711, AT2G46520, AT3G50651, AT4G03460, ATCHX1, TPS10, CSLC5, MIOX1, AT5G37732, SAM-2, AT3G16900, AT1G26900, AT1G07030, AGL44, FAD6, CRK11, AT1G20823, AT1G50020, PLA2A, PHT1;7, AT5G01130,
AT3G27880, AT4G40070, AT2G25565, UGT76E12, CLC-B, CRK30, ASE3, AT2G01220, BLH4, FYPP1, HB2, MIF3, AT5G47928, PTI1-4, RBL, AT2G28990, COR413IM1, AT5G05657, PAI3, CIPK22, AT1G08890, AT5G24810, XPL1, AT3G03790, AT4G34960,
AT1G67328, AT3G44400, GATA5, AT1G54955, RRF, AT5G08139, TAT7, IRE1A, SCPL34, AT4G31520, AT3G15536, AT5G67170, scpl35, SWEET1, AT4G29990, NHX1, AT5G25615, AT4G03565, AT4G00870, AT5G20000, ATG18D, AT2G28390, CCL, GTR1, AT2G26500,
AT5G05025, MIR845a, PGK, LEA4-5, BCDH BETA1, AT4G29560, AT3G20280, AT5G19750, AT1G15240, AT2G24760, AT5G16920, MAPKKK14, AT1G67950, WAKL2, HXK2, HPL1, NAC057, AT3G29270, AT2G19400, ENODL8, CYP87A2, AT3G08870, AT4G23103, HSFA1D, AT2G02160,
AT1G04360, ATDUF1, URH2, BES1, AT4G23580, AT5G15300, AT1G63295, ARI5, OCT1, AT1G30630, AT3G45638, AT2G03430, AT4G07470, RLP11, AT5G13340, AT3G56770, ALN, SYCO ARATH, AT1G19160, AT5G42505, RIN1, AT1G17940, AT4G25620, RSH3, AT4G01930,
TRZ1, AT5G57080, AT4G12915, RANGAP2, AT3G58770, AT5G50220, AT2G34270, CYP71B26, AT2G03860, RPK1, AT1G04778, AT1G73580, AMY1, SWEET2, AT3G24680, PP2A-3, AT1G33612, AT5G03110, TZP, AT1G73090, AT1G78760, AT5G40000, AT1G66480, GLU2, UGT87A2,
ATPC1, AT3G18773, AT3G54240, AT3G28640, AT1G66210, SAG21, AT5G45920, AT1G43040, CIL, BLH8, AT1G11145, PAP16, AT5G48740, FTSZ2-1, NAC070, UGT85A7, AT5G41401, AT3G57120, PSAH-1, AAE5, ZFP7, AT2G45340, LCR16, CYCD1;1, AT3G31425,
AUR1, SCC3, CKB2, VEP1, AT2G04570, CRS1, AT5G17930, AT5G12340, AT4G34950, AT2G33006, AT3G06220, AT3G46690, AT1G72700, AT3G51200, M10, AT3G54200, KDTA, EDA40, AT3G01085, AT5G27930, AT3G12440, AFP3, PKT3, Tic62, AT4G01355,
TPR1, LRR XI-23, NAC012, AT4G16162, AT5G54950, PP2-B14, AT2G35640, AT1G29560, AT3G22133, HB-3, AT3G44090, ACT12, AT2G45850, AT1G27040, AT3G42476, SBH2, AT3G09010, AT4G10070, AT3G10195, GRP5, AT3G28330, AT1G66760, EXPA4, GolS1, CIPK4,
GIP2, p24delta5, AT1G56630, BBX21, AT2G13542, iqd15, AT5G46610, AT2G40420, MYB32, LECRKA4.1, AT3G63450, FKBP53, AT2G40004, AT5G22310, AT1G52800, AT1G69890, AT5G44090, AT1G64800, AT5G39785, 3BETAHSD/D1, APK, AT3G28220, AT5G57610, AT2G26135, AT2G46170,
POLD3, ARA1, AT4G32560, MYB17, NAC074, HAOX1, AT1G07040, AT5G58830, HEC3, CSY1, AT4G20230, AKR4C8, AT3G52800, AT3G03341, AT5G44690, AT5G02000, RBP-DR1, AT2G14860, LAC11, ZIP2, FRA8, CDEF1, CYP72A9, AT2G33180, AT5G65910,
AT1G80690, AT1G53010, AT1G15560, VPS28-2, AT1G29660, PAN, GSL1, AT3G29734, FBW2, AT5G18840, OBP2, AT3G54550, CHX27, AT1G26970, AT1G44045, AT1G44020, RP1, GLN1.3, APTX, PRN, AT5G10320, PPa6, AT4G34480, DiT2.2, AT2G14830,
AT1G10300, LACS7, CYP705A5, ARO4, CALS1, AT1G03440, OCT4, WRKY15, AT2G37362, AT2G42910, AT2G01840, AT2G06822, BCE2, CIPK18, AT3G15040, AT3G50690, AT4G00600, MAKR6, AUF2, EXO70A2, AT5G55610, AT4G18180, AT1G49030, NAGS1, AT1G04780,
AT5G38393, AT4G36988, RABA1d, ABCI11, OVA1, AT4G30780, sks3, KCS10, AT3G22450, PCL1, AT4G14746, CYP702A4P, AT4G15860, AT5G42223, AT3G26820, AT4G37520, EX2, AT3G15480, AT4G27270, PUB14, AT4G00040, PELPK2, AT1G52855, EXO70H8, AT1G14730,
AT3G42580, AT4G05495, nMAT1, FBA4, AT3G19274, AT1G46192, MURE, MYB61, PDE247, AT5G65440, AT5G16200, AT2G33796, AT1G12510, AT5G11410, ABCG5, AT4G10390, GolS10, AT1G11410, AT4G20820, SHN3, BG3, AT1G17780, ATP-PRT1, ERD2B, AT5G53990,
GL3, AT3G25550, OPT9, AT2G05330, HAT3, AT5G38940, F8H, XLG2, AT2G17280, SMU1, PGL5, AT1G16025, AT5G06580, AT5G13830, AT4G16790, LSH3, AT1G76800, AT1G70518, EYA, GRF8, LTI65, AT1G10340, AT5G42440, XTH29, AT2G22510,
AT1G22720, AT4G14650, AT2G03990, EMB3142, TIM17-1, SARD1, AT1G65230, ASG2, AT3G49520, AT1G72120, AT1G08280, AT5G44390, PUM24, NAC016, RPS6, ATX2, Tudor2, AAP5, AT1G66110, AT4G23915, emb1644, AT-HSFB2B, KOR2, AT1G63170, AT2G17940,
CYP94B3, AT3G20150, BPM6, AT2G18860, NF-YC6, AT5G37870, RLM1, AT2G23067, AT1G29060, AT4G13266, AT1G27180, AT1G22100, AOX1B, AT1G08870, CAMS1, NRT1.1, AT1G55550, AT3G04500, AT2G36970, AT3G56880, AT2G01370, AT5G37490, AT3G04190, AT2G44578, AT4G33390,
AT4G04404, AT1G52640, AT5G03510, CRF10, AT5G03010, AT3G21295, AT3G55690, AT4G02370, AT4G02230, GRF2, AT4G39230, AT3G23255, AT5G61570, AT4G01610, PANK1, AT1G33900, AT2G39750, AT1G70200, ASHH1, AT5G27395, AT1G23710, AT1G76610, AT1G33020, AT1G19500, MRH1,
XF1, AT2G28590, AT1G46554, AT4G12010, AT1G76600, RPS11-BETA, AT5G37690, AT5G02021, AT1G32460, AT4G31790, AT2G27670, SHB1, AT1G15900, APC8, HMG1, AT3G06840, AT1G52820, AT4G15750, UGT76E11, TET14, GRI, AT5G48657, ABCA2, PBCP, AT4G32140,
AT5G47920, BRG3, TPP2, AT3G03700, UBP8, AT5G51590, AT4G01380, AT5G16010, MYB46, PIL2, RTFL8, RPN1A, AT3G62840, AT4G17790, VTE5, AT4G38760, AT2G05720, AT4G13530, AT1G15590, AT1G26930, AT1G72190, SHD, NAP1;2, AT3G17110, CSLD3,
AT3G06280, SHM7, ACA1, MEF8S, AT1G08800, AT5G57580, LFR, AT2G23160, TPP, AT5MAT, CHX11, SCPL45, AT4G36700, scpl18, SCL14, AT3G60110, AT1G19660, NAP12, AT5G01030, PERK14, LCR31, AT1G31166, HSFA1E, AT2G18720, RABE1e,
AT5G07600, AT5G38005, MRL7, AT3G15420, AT2G19060, AT1G18550, AT1G32583, AT1G80810, AT3G14820, LPR1, AT5G26345, HDG12, AT5G65380, CJD1, AT1G72460, IDH-V, AT5G16450, AT5G59960, AT4G09110, AT4G01671, AT1G48400, AUR2, UBQ14, AT3G61490, AT5G08630,
AT2G21080, AT5G10410, EMB2730, AT3G44610, AT3G29755, AT5G66800, AT1G61960, AT5G45095, AT3G14800, AT1G60070, AT5G10650, AT2G10537, CPK25, AT1G62480, NAC042, AT1G73480, AT2G23321, EIF2, AT3G28780, MYB101, AT1G15530, RR1, AT3G23171, ILL5, AT1G49740,
AT3G47341, bZIP23, KCS21, MBD10, AT4G20320, AT4G38870, AT4G13600, AT2G22460, AT1G16510, AT1G13380, AT5G41550, AT5G51410, SUVH1, AT2G40435, AT2G36030, PDE331, TIFY10B, HB17, AT2G35615, GILP, AT1G51980, ST2B, AT1G55430, AT3G14840, AT1G44770,
AT1G64510, PSK4, AT1G61840, LOB, AT5G28850, AT3G22410, AT5G60980, PAPS3, AT5G14520, PFT1, IQD30, AT4G29640, AT4G17810, AT1G14130, BAK1, ACO2, AT3G51410, AT3G15640, MYB72, AT1G76460, AT2G02890, ATKRS-1, PHS1, AT2G28040, AT3G49832,
MYB33, CMPG2, PLL3, GSO1, AT1G04280, AT3G10320, AT1G53440, AT4G16748, AT5G52280, AT2G19410, AT3G24190, TED7, GASA6, AT3G06600, ZW9, AT3G11320, AT2G20720, SDR4, AT1G61900, ETP1, HGPT, AT4G30040, AT1G17340, CFIM-25, AGP3,
AT3G20990, HAG2, ARI16, AT4G09965, PIF3, ABCA7, TRFL7, AT5G61970, AT1G31430, AT5G51370, AT5G66930, UGT75B1, AHP1, AT4G08210, STP12, AT4G27090, CYP79C1, AT4G01535, AT1G65940, AT1G78850, AT5G37170, AT1G47495, LHB1B1, AT1G43980, AAE17,
AT5G66670, AT1G20490, ELF5A-1, FLA15, TOM22-V, AT3G47200, AT3G01360, TCP17, M17, HCF136, AT3G11990, AT2G33320, AT2G41650, ZIP1, SWA1, AT1G58060, GPAT1, CBL5, WNK1, AT4G12680, AT5G44260, VSP1, STP6, ABCG4, AT4G35985,
ASHR2, AT2G16190, SGS3, OFP18, AT2G14878, OFP15, AT1G21480, NCED3, HB25, AT1G30090, PWP2, AT5G55340, AT5G27715, AT5G17720, AT2G25460, AT4G16024, AT1G28020, AT3G07110, AT3G04180, SK10, AT5G48430, MOS6, CPK5, AT5G53220, AT2G30220,
RLP20, TBL24, PARVUS, SBT3.3, DCF, AT3G12640, AT1G52610, ALDH22A1, AT1G10730, AT1G48960, AT3G48450, AT1G63210, HSL2, PARC6, NAC085, AT3G58795, AT1G80400, OFP5, AT3G59780, AT2G18490, AT4G16475, AT1G07270, AT3G59450, AT5G20800, TXR1,
ASY3, DRS1, TCP4, AT1G57620, AT1G13410, AT5G13370, AT5G59530, AT4G30620, CYP721A1, AT1G75890, AT4G11800, AT1G18360, PMEI1, VTC2, RSW10, OFP10, AT5G46900, PIP5K9, AT4G19140, URED, AT2G16530, AT5G35370, AT5G66770, AT1G21950, AT3G28320,
GBF6, AT3G23750, AT1G62730, AT5G58450, p24beta2, AT1G62130, YUC8, DPMS3, PID, EICBP.B, PDIL1-3, AT5G17500, AT5G59190, MYB85, THE1, LHCB2.1, AT5G09620, RABA1f, CYP71B4, AT5G48575, AT3G17060, mtLPD1, AT5G53635, emb2411, UBP16,
AT1G47610, AT3G12620, AT3G10430, AT3G21020, LBD18, AT1G59453, AT2G43390, AGL56, AT5G63230, STP1, AT2G46810, AT5G05520, AT5G61670, HEMG2, AT1G17345, AT3G59590, WRKY25, AT5G53486, AT3G27360, AT1G28695, MIR833a, AT1G56460, AT3G04760, AT5G03810, AT2G31370,
CHR4, AT3G21000, AT5G40460, AT3G43730, AT4G04693, KIN11, AT2G31670, AT3G53075, TAF6B, AT3G43230, AT4G22240, AT3G48344, AOX1D, AT5G53820, AT5G06930, AT3G03080, AT4G16563, ABCC5, APM1, AT5G06740, AT1G21140, AT1G50691, NPX1, AT4G16670, AT5G58840,
TMN6, AT4G01533, sks10, GOS12, AT1G64820, AT4G00467, H2AXA, AT3G46210, KAN3, LOX5, CYCP2;1, DIR5, AT4G37700, CYP76C6, AT2G12408, ABCE3, RMF, AT5G35340, CWINV5, AT1G20735, CSN5B, XYL1, AT3G26100, AT4G36052, ATG8B,
AT1G64010, Erv1, AT1G60200, LPPepsilon2, RAT5, AT5G39990, AT2G41160, AT5G11350, ORA59, CVP2, AT2G21440, AT5G43180, AT4G17100, AT3G47840, SADHU10-1, GALK, AT2G47200, AT2G18480, DCP2, BGLU17, CBF1, AT1G31780, EMB3011, TBL38, AT5G07790,
PPK1, HTA2, AT4G12617, TPR8, AT1G78882, AT5G03900, MFP2, LCR32, AT3G01830, AT4G20790, ABCG34, AT5G51670, AT1G11125, AT1G51823, AT5G22440, PBC2, PIRL4, CFM2, ATR2, AT4G30460, AT3G52260, AT3G45940, AT2G40350, AT4G08695, AT1G03070,
SPD1, AT5G39030, AT3G51280, AT4G36790, AT2G34740, AT5G38378, AT3G20220, AT4G22592, WR3, AT5G55896, AT1G49800, AT1G12960, AT1G60890, CSD1, AT3G09870, TBL37, EXLB1, FBH4, AT1G76230, TIC, UCC1, AT4G19112, AT2G05200, FAR4, AT1G76980,
AT5G51055, AT5G10390, AT1G65140, AT5G01215, AT5G25300, RBP1, AT3G50230, AT3G58450, RPL18AA, AT5G18910, HFR1, AT4G11290, PDX1.2, FTSH8, AT3G51980, AT5G53451, LCR5, UKL3, AT1G58265, TIC55-II, AT2G24320, OPCL1, PAA1, AT1G11655, AT5G46940,
PC-MYB1, AT3G21945, AT5G51170, ATM, HB31, AT1G60900, AT4G25235, AT2G04580, AT1G05020, AT5G54940, AT3G28200, AT4G39280, TIL, AT5G47440, FLK, RFC1, WRKY47, AT1G18280, AT4G04130, AT1G54930, AT1G51230, AT5G49334, MYB62, YLS5, AT4G39360,
NRT1.6, SOS2, GAPCP-2, AT1G77520, AT4G29580, AT2G27980, AT5G02530, AT2G03230, NAC052, AT2G03850, PTL, BZS1, AT4G37510, VGT1, AT5G52180, EMB2795, TGA7, AT5G45510, AT5G57710, AT1G21440, AT3G27895, UGT74E2, AT4G00170, AT4G35030, AT1G68930,
AT4G19160, AT2G14290, SMC2, ARD3, INO, AT1G77095, RRA3, AT5G41420, AT1G54920, TET8, AT3G42791, AT5G53590, AT1G44542, DLAH, AT1G71370, AT5G50090, CYP71B3, AT2G46930, AT5G40400, RUP2, BBX12, AT5G16610, XIB, EXO70D3, AT2G43590,
AT4G04880, ITPK4, AT1G11500, AT3G33006, AT1G75300, ATMRK1, AT5G45530, AT5G39460, AT4G34770, AT5G49580, AT5G41850, AT4G13180, AT2G18876, XTH17, AT1G44941, KUP11, AT4G02655, AT3G42180, AT5G39410, CSY2, AT1G66190, CER3, AT3G04715, AMT2, AT1G10410,
AT3G22180, MGH3, BLH3, AT5G02860, NUDT10, TRM4, AT4G28890, PGP1, NAC090, AT5G05830, AT3G20200, AT2G30695, SPL2, AT1G52000, AT1G31983, SIP2, AT1G48060, AT5G55055, AT1G09690, DDB2, ASL1, UMAMIT24, HAC2, AT2G35080, AT5G47790,
emb1129, AT4G25310, AT3G58250, AT2G36200, AT1G04900, LFY, AT3G53590, APRR2, SRF3, AT5G25420, AT5G35680, AT4G00955, ABCG17, LUP1, emb1067, AT1G56555, TT16, Rap2.6L, UGT84A3, PYR1, CHI, ABCG22, AT1G20060, AT1G71910, SYP21,
AT1G46840, AT2G30670, UBC10, AT1G20800, SHL1, AT3G50301, AT1G61320, AT5G37872, SUB1, NOP56, AT5G41730, AT5G12410, AT1G55045, HEMA2, AT5G05790, AT5G35076, AT4G37250, AT5G17340, AT1G63010, AT4G23970, WRKY29, GRP19, SEC61 BETA, scpl16, AT4G02650,
EDA24, DSEL, AT4G11730, AT1G01453, A7, EDA5, AT1G24290, AT1G01400, UBC6, AT1G44835, AT1G29600, AT5G58210, CIPK13, AT4G10700, AT5G49760, KICP-02, RHA1B, AT3G46370, AT5G39955, AT3G22010, AT3G22440, EDR1, PRD3, BUD2, AT1G66870,
PAP15, AT4G20800, AT4G28030, AT1G77910, SQP2, AT5G23170, AT3G26934, AT2G24300, AT1G31090, AT2G41980, AT2G42900, OPT7, AT2G13975, AT3G25810, AT5G37340, AT2G36040, PLDP2, AT5G11140, AT2G23880, AT4G11400, PSD2, GRXC2, AT4G03876, AT5G03435, AT5G64110,
AT4G26375, AT5G59900, PSB27, AT3G25490, SPL14, AT1G19550, AT3G61270, AT3G60490, AT4G13820, AT1G14490, CUC2, PAP26, AT5G22690, AT1G30050, RGLG2, NAC076, SCRL27, AT1G65690, AT4G38540, AT3G25460, AT1G37007, AT5G07670, AT4G30050, NTRB, AT1G66090,
AT1G25260, AT2G38790, AT1G35516, ATAF2, AT5G27370, Phox4, AT2G44510, PME61, AT5G67640, AT5G48140, AT5G53710, AT3G14250, AT1G67400, AT2G40990, AT2G33175, CSLA02, AT2G42720, AT3G27965, NEK6, IAA8, MEE55, AT2G44970, AT4G04423, AT1G20120, ACR6,
AT1G80800, AT5G25265, AT1G55035, AT1G30080, AT3G53270, DABB1, AT5G61890, AT4G30240, AT2G35743, A/N-InvB, CPC, AT5G25170, AT5G27280, PDH-E1 BETA, ENODL1, AT2G45810, AT1G20390, RGS1, AT1G09550, AT5G66070, AT3G22080, PLDDELTA, AT3G60750, AT5G15175, CYP711A1,
AT3G32385, AT1G34640, NAF1, AT4G06636, ATYKT62, AT1G44780, AT3G07380, OVA2, BIM1, PYRD, RXW8, AT4G14620, AT4G11310, DMR6, AT4G16500, AT5G38670, XT1, APG12B, AT1G05280, AT2G04865, AT5G35200, PAP29, SOFL1, PPD6, MAPR4,
AT1G76250, MYB99, AT5G22610, AT5G62510, GLR3.3, ICR1, CHX24, AT2G29370, AT1G35170, AT2G38695, AT2G42395, AT3G24640, FEI2, AT3G19200, DES-1-LIKE, AT5G27495, ARR11, AT2G28660, MYR2, AO1, AT3G11150, NPQ7, AT1G03960, SAG29, AT3G44717,
AT5G15700, AT1G78040, PC1, AT1G15010, IREG2, NAC101, scpl40, CYP72A7, FANCM, GH9B14, EBS5, AT3G03855, DYT1, ETR1, DEG11, MC2, AT2G16670, AT4G32820, RKF1, 5PTase14, MTM2, AT5G10630, MEE8, AT1G62410, AT4G13710,
BST1, FAD7, ALP, AT5G43260, SULTR4;1, AT5G56200, AT1G51030, AT1G51000, DSK2, IAA10, BPM3, AT2G29830, AT2G25950, AT2G01422, AT5G48020, AT2G40630, AT1G21150, AT4G17650, PIF4, RABA2c, AT3G58060, HIPP21, AT1G27050, LHCB5, AT5G17590,
AT3G30390, AT1G28591, AT3G61680, RHA2A, AT3G60710, AT4G02170, AT3G43540, TAF14, SLK2, AT3G11385, AT4G31980, ACDO1, AT2G25450, AT3G49190, AT4G29090, AT2G25280, bZIP19, IAA18, AT4G35240, HSFB3, AT4G08750, AT2G37470, AT5G53770, NAC097, AT3G56250,
AT1G67700, YUC5, AT1G03365, AT5G01732, ARLA1B, AT5G03545, AT5G53592, NIP1;2, MYB78, AT4G23050, AT5G67385, AT5G01250, AT1G50050, AT1G30710, AT2G36180, NRT2.4, AT3G59695, SR45a, AT3G44810, AT2G37420, AT2G46300, FLDH, CCD8, AT4G16650, MES15,
AT1G29420, AT4G07583, AT1G55040, EMB2757, AT5G02025, AT3G04840, VSR6, AT5G03610, AT1G33415, AT5G48050, AT1G07460, AT5G63990, WRKY35, AT3G15280, DUF 10, AT1G77340, AT4G26095, HRB1, AT5G43450, GLR2.9, AT1G06470, SCRL21, AT1G25300, AT1G50450, AT3G57790,
AT3G09505, bHLH115, MIR851, AT1G30790, RTFL10, AT3G15530, PFK5, MMZ2, AT3G53400, MIZ1, WRKY62, GRF7, AT5G37520, AT5G47225, sks16, AT4G02760, PAO3, AT5G22180, AT3G49668, AT1G76954, GALS2, AT5G28210, AT1G71970, PTF1, KTI1,
WRKY48, AT2G30830, AT5G08310, AT2G24700, AT1G52780, AT5G23930, GH3.17, AT3G48185, AT2G27610, AT3G45620, AT3G29152, AT4G20840, ABCG27, RUP1, AT1G70380, AT1G63810, ACX6, AT1G26850, AT1G19880, AT3G58930, MAPKKK7, AT1G19110, AT5G54560, ARF17, AT3G03970,
MIR173, AT1G08270, RPS18C, GOX1, VLN5, TPS04, AT4G22040, AT4G26820, AN3, SDH5, KEU, GTG2, bZIP68, CBSX3, MYB63, AT1G27990, VCL1, SIK1, AT3G60700, RALFL32, AT5G51730, LCR61, AT4G09770, HY5, LTI30,
AT5G49920, CLT3, AT1G78820, AT5G26190, CRK38, AT3G04020, AT3G59130, DRH1, MPK15, AT2G37510, AT1G02670, BRXL4, ABCG30, AT5G66330, AT1G56720, AT5G28470, ERF12, AT5G44450, AGL41, AT2G02610, AT4G37553, AT2G03240, AT3G63240, AT5G54400, CYP86C2,
AT2G15550, AT1G08125, XERO1, VIT1, AT5G14840, AT2G38350, AT1G62370, AT2G45300, ATHB13, AT1G19020, AT3G53190, AT5G05180, AT5G10010, AT1G50750, AT1G33200, NADK2, SMC6A, AT5G35753, AT5G63350, OLEO3, AT5G34810, KNAT6, AT5G13200, AT5G44010, AT2G15810,
EMB93, AT5G53588, GA1, NGA3, AT1G59740, AT1G16705, NRPC1, AT1G32090, AT1G77500, XTH7, AT3G46420, DMP7, AT1G04960, AT3G43280, AT5G48640, EXPA16, AT1G50210, ddf2, OFP1, ENT4, AT3G46070, AT4G30390, AT1G10580, AT3G59850, AT3G01800,
KCS2, AT4G26550, AT4G30880, AT5G65274, AT1G32600, PEN3, ATSAC1B, AT3G54100, AHG11, GTE7, AT1G75180, AT5G35344, AT1G47780, AT2G01275, IQD25, AT1G18540, LBD33, DAZ1, AT5G23510, AT1G21300, MAN1, SCL1, AT1G28600, AT4G28670, SBE2.1,
AT1G51890, MGP, AT3G55020, ETFQO, AT1G28180, VDAC4, AT1G80200, WRKY23, AT1G19240, AT4G28830, AT2G36570, AT1G02816, BAP1, AT1G69160, AT5G07360, ARC3, ERMO2, AT2G23860, AT2G45685, AT1G71865, AT1G29090, PFA-DSP2, CYP71B10, TBL11, SKIP1,
HINT 2, AT5G03140, AT1G55760, SUE4, PTR5, AT5G39520, AT1G69030, AT3G12130, AT1G04457, AT1G49840, CIPK2, AT1G53690, AT2G04115, AT5G24206, AT5G65980, AT2G24550, AT3G50420, OEP80, AT5G35580, AT5G41900, AT4G00750, GSR2, AT3G06335, PDF2, AT3G21470,
GLR2.2, AT3G09480, AT2G35750, EMB1467, AT3G11600, AT1G50040, AT5G46580, FUM2, LCR4, BGLU10, AT3G33058, PLA-I{beta]2, SHH1, AT5G09300, AT4G07915, APPB1, AT1G73760, AT4G28330, AT5G19300, AT3G46850, STP9, AT1G35660, AT3G13224, HVA22G, AT5G51470,
AT5G16900, AT2G25210, AT2G23910, CYP702A7P, AT2G40260, AT4G31320, AT1G72570, ERF104, AT3G62450, AT1G09390, AT2G07420, AT3G61930, AT4G26190, AT2G30300, AT3G25700, BGLU2, LCR57, AT4G37710, AT5G03820, CCoAOMT1, AT1G71000, FIB4, AT4G17070, PKP-ALPHA, AT1G31400,
NAC084, AT3G26935, AT3G10200, BGLU12, MP, AT5G49665, MYB90, AT4G21437, AT1G15860, scpl25, PHT1;5, AT1G49250, AT1G67060, AKR4C10, AT2G44530, AT4G08871, AT5G22070, AT3G05400, AT4G21580, AT1G67000, LPR2, AT1G10717, AT3G45570, AT1G70970, AT5G19940
